Organism: Homo sapiens
Source: miEAA, miRTarBase mature

microRNAs (6):
hsa-miR-615-3p, hsa-miR-21-5p, hsa-miR-130b-3p, hsa-miR-98-5p, hsa-miR-34a-5p, hsa-miR-19b-3p

microRNA set: SOCS4
